Organism: Homo sapiens
Source: ChEA3 tissue library, all tissues
Content: genes co-expressed with the factor in samples of this tissue

Co-expressed genes (300):
MTO1, HELB, AP4S1, CA5A, ZNF707, C5AR2, TAF8, ZBTB8B, ERO1A, ABHD17AP1, MPV17L, RPS6KA5, ZBTB25, RP11-307A17.2, HINFP, USHBP1, BCAS4, PLGRKT, SLC35E3, CRX, ZNF26, ZNF793, TSLIG3C, SLFN12L, MCF2L2,
GPN2, C15orf40, ACY3, FAM221A, METTL21A, SFI1, GABPB2, ASIC4, CYSLTR1, ZNF891, SHISA9, SAG, ZNF506, ATP6V1E2, CCR4, ZNF431, SPATA7, OPA3, ZNF8, RP11-286N22.8, ZNF713, CYB5R5, NPFFR1, ZNF556, RP11-10O17.1,
PCSK7, C2orf92, RNF125, CCDC122, RTCB, CHST12, SLC25A16, SLU7, PCDHB1, HNRNPA1P54, IKZF3, ACOT11, WTIP, NIBAN3, PEX26, TCAF2, PGBD4, TRIM73, TCF23, P2RX5-TAX1BP3, ZNF445, RP5-1000K24.2, MTHFD1L, LRRC57, LRCH3,
ORAI2, ZBTB8A, HCAR1, CNR2, MORN3, LY9, ZNF850, RP11-153M7.3, TLCD2, C2orf81, SMIM2, SYTL4, BCL7B, C4orf36, DMAC2L, RGR, TRABD2A, GNRHR2, ADAMTSL3, FTO, NUGGC, KLRD1, CTC-281F24.3, ZNF264, IL12RB1,
ZKSCAN3, TMEM213, ZNF70, WDPCP, FLT3LG, YWHAQP5, LRMDA, CD28, TERB1, SH2D3A, CTD-2521M24.4, KRT18P26, CLN3, ZNF347, ASB3, NOL9, ITK, SLC25A45, TRIM72, FAM241A, RPAP2, RP3-499B10.3, ZNF814, BOP1, ZNF382,
POLR2J3, BICDL1, ODF2L, TMEM266, PCDHA4, TMEM212, PDE6A, CCDC125, ACBD7, CEP43, GEMIN6, METTL2B, RRN3P1, APOBEC3D, MDM4, TFAP4, ZNF674, CD5, SLC9A4, PKD1L2, HERC2P5, FRK, ZNF587, SLC60A2, INO80C,
RDH13, OPRD1, AGO3, RPP14, RAD51D, MANSC1, THEMIS, HERC2P8, SLC36A2, NCAPH2, ZNF383, ATP6V0A2, ABHD1, ZNF527, CEACAM22P, RHOH, ANKRD44, AC156455.2, SULT1B1, RP11-15G8.1, LRIG2, PRR19, ADGRD2, TCEANC2, ZNF665,
AC000367.1, TMEM192, NLRC3, ASPA, SEPTIN1, STRC, COX18, GLB1L3, MORC4, OLA1P2, TUBGCP3, ZYG11A, TMEM116, FAM228B, OR7D2, RSKR, GNGT2, CA5B, OLA1P3, KIR3DX1, CFAP54, HTN1, CFLAR, AP1M1, ST3GAL2,
SLC27A5, MPLKIP, KLHL33, C2CD3, CTD-2245F17.3, CFAP97D1, GTF2IRD2, ATXN3, GRAMD4P3, XPNPEP3, USP8, PCED1B, REL, PSD4, CLN5, MOGAT3, C12orf43, MIPOL1, SCAND2P, ARL17A, CDKL5, RP11-648O15.1, ZDHHC24, AC025335.1, KIAA1328,
CMB9-22P13.1, ZC3H11D, ZNF169, ZNF774, SFT2D2, PLEKHM1P1, MAPKAPK5, TMEM45A, GVINP1, ZNF785, NEDD4, ZNF99, UBXN2A, FICD, CATSPERG, XKR9, CRLF3, CCDC150, AP006285.1, AP006285.2, SNX29P2, SPRYD4, GATD1, KPNA5, SCLY,
ALG11, IZUMO2, LAX1, TTC7B, AC110926.4, OTULINL, ZNF519, CCDC30, TTC39B, GK5, CABP4, DAPK2, INPP5B, KRT18P3, GPALPP1, NANOG, CFAP69, ZC3H8, HEMK1, RP11-809N15.3, RP11-44F14.1, KB-1980E6.2, MIXL1, WHAMM, AP005901.1,
ZNF829, MTHFD2P1, IDO2, MR1, STK4, SFXN2, AFG1L, TRBC2, RIPOR2, PDZD7, FUT2, FBXO48, MGAT4C, C6orf141, RP11-586D19.1, ZNF385C, PPP5D1P, NOPCHAP1, FAAP24, SLC24A4, TSPAN10, ZNF788P, C8orf34, ZNF486, KCNE4

Transcription factor: ZNF101 (zinc finger protein 101)
